MP_ABNORMAL_EGG_ACTIVATION
Mus musculus, MSigDB 2026.2.Mm, Mammalian Phenotype Ontology

any anomaly in the series of biochemical and morphological events that converts a metaphase-II-arrested oocyte into a fertilized egg ready to begin embryogenesis; in most mammals, oocyte activation is a spatial-temporal regulated process induced by sperm entry that involves early events such a transient rise in intracellular calcium concentration, cortical granule exocytosis and meiotic cell-cycle resumption, and later events such as pronuclear formation, translation of maternal mRNAs and meiosis-to-mitosis transition

Exact source: MP:0031013

Members (6):
- Adam24 (ADAM metallopeptidase domain 24)
- Csl (citrate synthase like)
- Patl2 (protein associated with topoisomerase II homolog 2 (yeast))
- Plcz1 (phospholipase C, zeta 1)
- Scarb1 (scavenger receptor class B, member 1)
- Septin12 (septin 12)
